Organism: Homo sapiens
Source: TFLink, small-scale evidence

Targets (12):
- ALDH1A2 (aldehyde dehydrogenase 1 family member A2): chromatin immunoprecipitation assay, inferred by curator [GTRD, ReMap, TRRUST]; PMID 29087512, 9819382, 29126285, 27924024
- ANGPT2 (angiopoietin 2): chromatin immunoprecipitation assay, inferred by curator [GTRD, ReMap, TRRUST]; PMID 29126285, 29087512, 22792348, 27924024
- CD34 (CD34 molecule): chromatin immunoprecipitation assay, inferred by curator [GTRD, ORegAnno, PAZAR, TRRUST]; PMID 26578589, 14715640, 18971253, 27924024, 29087512
- CDH13 (cadherin 13): inferred by curator [ORegAnno, PAZAR, TRED]; PMID 17202159, 18971253, 26578589
- EPOR (erythropoietin receptor): chromatin immunoprecipitation assay, inferred by curator [GTRD, ReMap, TRRUST]; PMID 22982397, 29087512, 29126285, 27924024
- ERG (ETS transcription factor ERG): chromatin immunoprecipitation assay, inferred by curator [GTRD, ORegAnno, PAZAR, ReMap, TRRUST]; PMID 29126285, 26578589, 21536859, 18971253, 27924024, 29087512
- KCNH2 (potassium voltage-gated channel subfamily H member 2): chromatin immunoprecipitation assay, inferred by curator [GTRD, ReMap, TRRUST]; PMID 27924024, 29087512, 29126285, 21536859
- KRT7 (keratin 7): chromatin immunoprecipitation assay, inferred by curator [GTRD, ReMap, TRRUST]; PMID 27924024, 29087512, 29126285, 20140202
- MYB (MYB proto-oncogene, transcription factor): chromatin immunoprecipitation assay, inferred by curator [GTRD, ORegAnno, PAZAR, ReMap, TRRUST]; PMID 29126285, 26578589, 18971253, 27924024, 22897851, 29087512
- MYCN (MYCN proto-oncogene, bHLH transcription factor): chromatin immunoprecipitation assay, inferred by curator [GTRD, ReMap, TRRUST]; PMID 27924024, 29087512, 29126285, 24334727
- NFKB1 (nuclear factor kappa B subunit 1): chromatin immunoprecipitation assay, inferred by curator [GTRD, ORegAnno, PAZAR, ReMap, TRRUST]; PMID 29126285, 26578589, 18971253, 27924024, 29087512, 16778171
- TERT (telomerase reverse transcriptase): chromatin immunoprecipitation assay, inferred by curator [GTRD, ReMap, TRRUST]; PMID 29087512, 29126285, 27924024, 19587703

Transcription factor: TAL1 (TAL bHLH transcription factor 1, erythroid differentiation factor)
